HDX (Homo sapiens): relations recorded in MSigDB transcription factor motif sets

HDX has its expression controlled by ATF2; ATF3; CREB1; E4F1; JUN; MAZ; NRF1; ONECUT1; SOX9.